# Bipolar Disorder

Organism: Homo sapiens
Source: Enrichr library PhenGenI Association 2021
Set type: genes mapped to variants associated with a trait
Resource: https://www.ncbi.nlm.nih.gov/gap/phegeni

Genes (675):
FANCL, RPL39P24, SEMA3A, PPIAP7, MIR4468, HMGB1P5, MIR6817, RARRES2, TMEM182, ZNF236, GLULP6, TMCO5A, RPL36AP25, JPH3, TMEM63C, IGK, LDAH, TDRD9, MSRA, PCBP3, RPS17P8, RFESD, RANP7, LINC00351, CDKL2,
RNLS, ST13P1, CSMD1, LINC00620, HGF, HERC2P6, LINC01470, HMGN2P28, TCF3, CSMD2, NCAN, RPSAP12, ANKS1B, NLGN1, SLC9A7P1, SHQ1, STK33P1, KMT2A, PDZD8, BRI3BP, VIPR1, PPP1R3B, EFCAB10, RBMS3-AS2, LRRC4C,
IRF2, NRG1-IT3, ANXA1, TGFBR2, EMX2OS, BCAS1, HNRNPA3P3, MAMDC2, CADM3, NTRK3, LOC101927335, XPO4, BICRAL, CLIC4P1, CAND1.11, PDE10A, TCF7L2, LINC01590, MIR4472-1, ANK3, PUS7, HISLA, COX20, DGKH, HMGA1P6,
TRS-TGA4-1, BCAS4, TPI1P1, SMYD3, LINC02915, TMCC1P1, LOC101928937, RPS19P6, NCKAP5, COMMD10, TLE4, KIRREL3-AS3, IMMP2L, LINC00707, CGNL1, POLD2P1, CASC17, HNRNPC, BASP1, FADS2, KMT2D, RAP1B, AACS, UBL5P3, PRSS3,
RGS5, FXNP1, WSCD2, TBC1D15, RIN2, SYNE1, PTPRG, ABCG1, PSMB2, LINC00596, NT5C2, COL28A1, SMARCE1P4, LINGO2, MARCHF5, LINC01107, DLC1, NAALADL2, HLA-U, SVEP1, MTND2P9, DHFRP2, EIF4EP2, RPL18AP8, MATN1,
RASGRP1, AHCYP5, AMD1P1, SLC17A6, PSMC6P2, HNRNPA1P57, PALS2, EIF2S2P7, IGKDEL, DEFB112, RPL26P25, RXRG, RPS17P17, PRR5-ARHGAP8, APOB, VGLL4, ALOX12P2, SPTLC1, PTPRU, MIR4419B, TGM2, EXTL2P1, ATP4B, COLEC12, MTL3P,
PPM1M, CALM2P1, USP32P4, TAFA5, PIM1, ASCC2, FBLN1, TRQ-CTG1-4, RNA5SP176, RERE, CAST, MRPS35P1, MIR137HG, LRRC8D, TRAF3IP2-AS1, CEP85L, RPL3P8, SYT14, LOC100294145, RNF32-DT, TTC39B, PRKAG2, FBXW7, RPRD1B, BASP1-AS1,
ADAMTS14, CRBN, PLSCR5, SIAE, MTFR2, SUMO2P2, LOC643542, NPAS3, LINC00507, FBXL17, RPL29P18, TRG-GCC4-1, KCNG2, YWHAQP5, TSHZ2, ATRNL1, KRT18P60, RSL24D1P4, NFIX, CWC22, NRXN3, C6orf163, RPL37P6, PROM1, LOC100505853,
UACA, VLDLR-AS1, RNY4P22, PARD6B, HDAC4, CAPZA3, TWIST2, NALCN, ADGRL4, TRIM26, RNA5SP404, VENTXP7, C1orf216, COX5BP2, NFIA, RDH14, KCNMB2, LOC101929054, ANTXR2, CBLN2, LINC01152, LINC00698, HLA-DQA2, TCF4, GJA1,
MTERF4, KIF5C, OLFML3, AS3MT, KIT, REG3A, C1GALT1, GPHRP1, TARBP1, SMIM21, RPL21P17, LINC01592, HDAC9, NOVA1, CTSF, KIF18A, ETS1, TCF15, KRT18P33, EFL1P1, CTDP1, HSD52, MAPK6P1, MYOM3, ST3GAL1,
PLET1, AMPH, CDH4, GRIP1, DYNLRB2, RPL13AP10, SP8, TMEM217, FPR3, GRAMD1B, PRKD3, ENTREP1, BPNT2, NALF1-IT1, NTRK2, WWOX, SP3P, MAD1L1, SLC45A4, LINC00473, CPNE8, RPL31P39, METTL15P2, CMKLR1, TENM4,
RPS15AP14, PRPF3, ABHD17AP4, DMD, GPM6A, FICD, ATP6V1H, ADRA1B, RIPK2, SLC35F2, PPP2R2B, CLEC17A, LOC102724947, LINC01116, MRM2, HLA-DMA, NEURL1, FANK1, ODAPH, RCC2P5, CICP20, LINC01588, FXR1, CCDC182, RNY4P16,
ZZEF1, GFRA2, FMO4, SLC25A36, RHEBL1, SLC6A6P1, CNTN1, FAM110C, HMHB1, MRPS36P1, MIR1302-7, TOMM20, SERTAD4-AS1, LHFPL3, RPS6P22, CCT7P2, GYPA, MAP1LC3P, LOC101929560, LOC101929563, LOC100506457, ZNF490, MIR4697, RPL3P9, HNRNPA1P47,
SAXO6, STMND1, RPS27P18, GLT8D1, CNOT4P1, MIR1246, SESTD1, MRPS21P6, NFATC2, ANKRD6, LINC00581, FAM110B, LINC01561, KCNS1, CNNM4, NGFR, SDCCAG8, MGAT4A, CLHC1, BTF3P13, LOC101928842, BRINP1, RPL18P8, ANO5, RPL7P6,
CCDC7, MIR4675, TPT1P9, GALC, VWA3A, TMEM132B, ADRA1D, RNA5SP173, VPS13C, CACNB3, ARIH2P1, IGFBP1, SMARCA2, KCNS3, PTPRQ, HLA-DMB, RNPEPL1, LAMP3, INSYN1, ACTR3B, ZNF385D, LINC01121, THAP12P7, PISRT1, CDC25B,
MTPN, MTND1P6, CYCSP3, ZNF516, TRUB1, LOC102724068, SFMBT2, ITIH1, PDGFRA, PPIAP22, C15orf32, HNRNPA1P13, ZNF804A, HSP90AA4P, RNA5SP169, SOX12, MARK2P9, EEF1A1P14, LRRC8C, MRPS23, LINC00624, RPL10AP3, LINC02694, SLC19A1, RPLP2P3,
POLR1H, GABRR2, DPP10, BANK1, RPS6P15, CDH23, ZNF204P, ARNT2, VRK2, RPL9P19, RPL21P80, CACNA2D4, PPP1R21, CASC16, MTND5P3, HSPD1P18, RPL7P3, LINC01239, SPTBN1, LOC101927430, BTF3P14, SLC35F4, SOCS5P5, TTLL6, LOC101928516,
YIPF5, MUCL3, SNED1, PGBD4P8, ROR1, LOC90768, RNA5SP397, GARNL3, SLC4A10, HSPD1P6, RPL11P2, PIK3C2A, SORCS2, MIR1263, ZNF577, TRANK1, MTCO3P1, RPL23AP68, SLIT1, WDR11-DT, ITIH3, SCHLAP1, CDK10, TRPC7, DEPTOR,
SHH, CYCSP30, CNNM2, CYP1D1P, KCTD12, CACNA1C, SNRPD2P1, RPL21P119, PDLIM1P1, RPL21P71, IFT88, PPP3CA-DT, EIF4E, ERBB2, PCNPP3, SOX2-OT, ARSG, MYO18B, FLRT2, KRT18P51, CFAP57, RBFOX1, DPY19L3, ZNF846, AHCYP3,
GAPDHP68, ST6GALNAC3, SLC9A3P2, MIR4436A, HINT1, MIR4303, SH3YL1, DOCK4, RPL23P8, PRELID3BP1, TRV-AAC1-5, LOC102724589, LGMNP1, PTRHD1, PPP1R11, GRIK1, CRACDL, FAT4, CMTM8, NOTCH4, PALB2, NCAM1, RPS15AP15, PAICSP2, CACNB2,
ARL2BPP1, GRIK5, CNTN5, SORL1, DMTF1, CENPO, MIR3977, BTF3P11, BCL2L13, EIF4EBP2P3, TIAM2, KCNK10, ATP6V1G1, ZMAT4, SPRED1, LARGE-AS1, CTSH, AUTS2, PBRM1, SPACA3, CNTNAP2, CAMKMT, PRSS35, RPL36AP47, SGO1-AS1,
WASHC4, FFAR2, LIG4, HSPA9P2, IGSF9B, SEC61G, ITPR2, RNU7-82P, GRM8, BRWD1, MIR4262, SUMF1, SNORC, EGFR, RPL23P3, MTND5P4, SGO1, KRTDAP, DDN, LINC01508, TMX3, GRIN2A, CHD9, MAF, GXYLT1,
ARHGAP8, GOLGA8S, RPL29P4, MIR4778, MCTP1, TMEM98, IL1R1, THOC1, TOP6BL, NRG3, ADAM19, TBCC, WHRN, LDHAP3, PGM1, ADAMTS16, BORCS7-ASMT, HMGB1P11, INTS7, RPL7AP12, KIF21B, WSCD1, RYBP, TMEM132C, ZCCHC3,
IL1R2, ADD3, LINC01600, FOXO6, RYR2, KIAA1549L, ARHGEF15, MARK1, RPSAP19, PA2G4P5, TRIM60P13, MAU2, GRK3, CRIM1, PDZD2, SUMO1P1, CMKLR2-AS, RNA5SP272, STT3A, MIR4660, FLJ46284, MIR4307, RPS7P6, RNA5SP459, MKLN1,
PCSK1, HYCC1, GFI1B, RPS17P12, KCNT2, IRF2BP2, CLTA, RASIP1, LYZL2, PSMC1P3, CLSPN, NUMB, MIR6891, RASAL2, MAOB, NFIL3, RPL23AP39, CTNNA2, INPP4A, RBM24, LMAN2L, GTF2F2, RPL7P33, ATP8B3, GPAM,
HNRNPA1P32, NUS1P2, SLCO4A1, ISX, KIF5B, SLC25A5P7, SRXN1, SLC9B1P2, SPATA33, DLEU1, TRL-TAG3-1, ADCY2, RPL30P10, RPS26P10, CD276, DHH, ZMIZ1, RPSAP1, FCGR2A, MIR629, LOC101928404, UBE2R2-AS1, MTND1P24, HSP90AA2P, LOC101929452,
ZNF812P, LINC00243, GNL3, HSPA8P12, BCL11A, NFYC, HLA-K, HCG23, MIR1273C, UOX, RPL5P16, RN7SKP3, GTSCR1, NFYAP1, TNKS, FOXN2, HTR7, LINC00290, SEMA3C, TRIM42, NLRC5, MIR2113, MRPS22, RPL10AP5, TFAP2D
